# phospholipid metabolic process (GO:0006644)

Organism: Danio rerio
Source: FishEnrichr library GO Biological Process 2018
Set type: genes annotated to a Gene Ontology biological process

Genes (33):
- agpat3 (1-acylglycerol-3-phosphate O-acyltransferase 3)
- agpat4 (1-acylglycerol-3-phosphate O-acyltransferase 4 (lysophosphatidic acid acyltransferase, delta))
- agpat5 (1-acylglycerol-3-phosphate O-acyltransferase 5 (lysophosphatidic acid acyltransferase, epsilon))
- fdft1 (farnesyl-diphosphate farnesyltransferase 1)
- fitm1 (fat storage inducing transmembrane protein 1)
- fitm2 (fat storage inducing transmembrane protein 2)
- gnpat (glyceronephosphate O-acyltransferase)
- gpam (glycerol-3-phosphate acyltransferase, mitochondrial)
- gpat2 (glycerol-3-phosphate acyltransferase 2, mitochondrial)
- lclat1 (lysocardiolipin acyltransferase 1)
- LOC794598
- lpcat1 (lysophosphatidylcholine acyltransferase 1)
- lpgat1 (lysophosphatidylglycerol acyltransferase 1)
- plpp1a (phospholipid phosphatase 1a)
- plpp2a (phospholipid phosphatase 2a)
- plpp2b (phospholipid phosphatase 2b)
- plpp3 (phospholipid phosphatase 3)
- plpp4 (phospholipid phosphatase 4)
- plpp5 (phospholipid phosphatase 5)
- plppr1 (phospholipid phosphatase related 1)
- plppr2a (phospholipid phosphatase related 2a)
- plppr2b (phospholipid phosphatase related 2b)
- plppr3a (phospholipid phosphatase related 3a)
- plppr3b (phospholipid phosphatase related 3b)
- plppr4a (phospholipid phosphatase related 4a)
- plppr5a (phospholipid phosphatase related 5a)
- plppr5b (phospholipid phosphatase related 5b)
- ppap2d (phosphatidic acid phosphatase type 2D)
- si:ch211-214p16
- si:ch73-21k16
- si:dkey-177p2
- smpd2a (sphingomyelin phosphodiesterase 2a)
- smpd2b (sphingomyelin phosphodiesterase 2b)
